regulation of catalytic activity
Rattus norvegicus, Gene Ontology annotations

Any process that modulates the activity of an enzyme.

Identifier: GO:0050790
Synonyms: regulation of enzyme activity
Parent terms: is a regulation of molecular function
Child terms with annotated genes: positive regulation of catalytic activity (79); negative regulation of catalytic activity (43); regulation of adenylate cyclase activity (6); regulation of hydrolase activity (53); regulation of transferase activity (69); regulation of oxidoreductase activity (6); regulation of ribonuclease activity (1)
Aspect: biological process
Evidence codes: ISS sequence or structural similarity

Genes annotated directly (2):
- Capn1 (calpain 1): involved in, ISS
- Sh3bp4 (SH3-domain binding protein 4): involved in, ISS

Further genes annotated to more specific terms (134):
- Mad2l2 (mitotic arrest deficient 2 like 2)
- Tmed2 (transmembrane p24 trafficking protein 2)
- Phb2 (prohibitin 2)
- Ppia (peptidylprolyl isomerase A)
- Arfgef1 (ARF guanine nucleotide exchange factor 1)
- Adarb1 (adenosine deaminase, RNA-specific, B1)
- Hmga2 (high mobility group AT-hook 2)
- Timp1 (TIMP metallopeptidase inhibitor 1)
- Rfc2 (replication factor C subunit 2)
- Pde3a (phosphodiesterase 3A)
- Zgpat (zinc finger CCCH-type and G-patch domain containing)
- Cib1 (calcium and integrin binding 1)
- Rgs1 (regulator of G-protein signaling 1)
- Adcy8 (adenylate cyclase 8)
- Rb1 (RB transcriptional corepressor 1)
- Lyn (LYN proto-oncogene, Src family tyrosine kinase)
- Iqsec3 (IQ motif and Sec7 domain ArfGEF 3)
- Dnaja1 (DnaJ heat shock protein family (Hsp40) member A1)
- Notch1 (notch receptor 1)
- Park7 (Parkinsonism associated deglycase)
- Atpsckmt (ATP synthase c subunit lysine N-methyltransferase)
- Rgs8 (regulator of G-protein signaling 8)
- Rgs6 (regulator of G-protein signaling 6)
- Szt2 (SZT2 subunit of KICSTOR complex)
- Gas6 (growth arrest specific 6)
- Nrg1 (neuregulin 1)
- Reln (reelin)
- Tab2 (TGF-beta activated kinase 1/MAP3K7 binding protein 2)
- Rtn4r (reticulon 4 receptor)
- Dock9 (dedicator of cytokinesis 9)
- Ptk2b (protein tyrosine kinase 2 beta)
- Apc (APC regulator of WNT signaling pathway)
- Pdcd4 (programmed cell death 4)
- Zfp36 (zinc finger protein 36)
- Akap5 (A-kinase anchoring protein 5)
- Rgs10 (regulator of G-protein signaling 10)
- Errfi1 (ERBB receptor feedback inhibitor 1)
- Stk11 (serine/threonine kinase 11)
- Fetub (fetuin B)
- Cacna1c (calcium voltage-gated channel subunit alpha1 C)
- Ecm1 (extracellular matrix protein 1)
- Plxnb3 (plexin B3)
- Dstyk (dual serine/threonine and tyrosine protein kinase)
- Ereg (epiregulin)
- Cacna1d (calcium voltage-gated channel subunit alpha1 D)
- Strada (STE20 related adaptor alpha)
- Ralgapa1 (Ral GTPase activating protein catalytic subunit alpha 1)
- Emp2 (epithelial membrane protein 2)
- Cand1 (cullin-associated and neddylation-dissociated 1)
- Sh3bp1 (SH3-domain binding protein 1)
- Pdgfb (platelet derived growth factor subunit B)
- Ralgapa2 (Ral GTPase activating protein catalytic subunit alpha 2)
- Fgr (FGR proto-oncogene, Src family tyrosine kinase)
- Bsn (bassoon (presynaptic cytomatrix protein))
- Rcn3 (reticulocalbin 3)
- Thy1 (Thy-1 cell surface antigen)
- Ube2s (ubiquitin-conjugating enzyme E2S)
- Sipa1l1 (signal-induced proliferation-associated 1 like 1)
- Popdc1 (popeye domain cAMP effector 1)
- Chtf8 (chromosome transmission fidelity factor 8)
- Ralgapb (Ral GTPase activating protein non-catalytic subunit beta)
- Map3k7 (mitogen activated protein kinase kinase kinase 7)
- Pdgfrb (platelet derived growth factor receptor beta)
- Spdya (speedy/RINGO cell cycle regulator family member A)
- Rgs16 (regulator of G-protein signaling 16)
- Grn (granulin precursor)
- Srcin1 (SRC kinase signaling inhibitor 1)
- Ntrk1 (neurotrophic receptor tyrosine kinase 1)
- Cdc20 (cell division cycle 20)
- Ripor2 (RHO family interacting cell polarization regulator 2)
- Arhgap35 (Rho GTPase activating protein 35)
- Als2 (alsin Rho guanine nucleotide exchange factor ALS2)
- Fgf1 (fibroblast growth factor 1)
- Ceacam1 (CEA cell adhesion molecule 1)
- Tbc1d2 (TBC1 domain family, member 2)
- Ppp1r12a (protein phosphatase 1, regulatory subunit 12A)
- Rhoa (ras homolog family member A)
- Gskip (GSK3B interacting protein)
- Jmjd8 (jumonji domain containing 8)
- Cdk5rap3 (CDK5 regulatory subunit associated protein 3)
- Rap2b (RAP2B, member of RAS oncogene family)
- Ngef (neuronal guanine nucleotide exchange factor)
- Smr3b (submaxillary gland androgen regulated protein 3B)
- Mid1ip1 (MID1 interacting protein 1)
- Plin5 (perilipin 5)
- Mapk8ip1 (mitogen-activated protein kinase 8 interacting protein 1)
- Rack1 (receptor for activated C kinase 1)
- Sod1 (superoxide dismutase 1)
- Ntrk2 (neurotrophic receptor tyrosine kinase 2)
- Dab2ip (DAB2 interacting protein)
- Acr (acrosin)
- Bcar3 (BCAR3 adaptor protein, NSP family member)
- Ptprc (protein tyrosine phosphatase, receptor type, C)
- Nherf1 (NHERF family PDZ scaffold protein 1)
- Rab3gap2 (RAB3 GTPase activating non-catalytic protein subunit 2)
- Trib3 (tribbles pseudokinase 3)
- Chp2 (calcineurin-like EF hand protein 2)
- Arl2 (ARF like GTPase 2)
- Rap1a (RAP1A, member of RAS oncogene family)
- Jtb (jumping translocation breakpoint)
- Dynlt1 (dynein light chain Tctex-type 1)
- Fgd4 (FYVE, RhoGEF and PH domain containing 4)
- Mt3 (metallothionein 3)
- Srgap2 (SLIT-ROBO Rho GTPase activating protein 2)
- Lep (leptin)
- Esr1 (estrogen receptor 1)
- Jak2 (Janus kinase 2)
- Orai1 (ORAI calcium release-activated calcium modulator 1)
- Stim1 (stromal interaction molecule 1)
- C1qtnf9 (C1q and TNF related 9)
- Atp5if1 (ATP synthase inhibitory factor subunit 1)
- Epha4 (Eph receptor A4)
- Nf1 (neurofibromin 1)
- Pdcd10 (programmed cell death 10)
- Ppial4d (peptidylprolyl isomerase A (cyclophilin A)-like 4D)
- Chp1 (calcineurin-like EF-hand protein 1)
- Midn (midnolin)
- Adcyap1 (adenylate cyclase activating polypeptide 1)
- Akap13 (A-kinase anchoring protein 13)
- Pum3 (pumilio RNA-binding family member 3)
- Banf1 (barrier to autointegration nuclear assembly factor 1)
- Cdk12 (cyclin-dependent kinase 12)
- Azin2 (antizyme inhibitor 2)
- Arhgap44 (Rho GTPase activating protein 44)
- Rapgef2 (Rap guanine nucleotide exchange factor 2)
- Fgfr4 (fibroblast growth factor receptor 4)
- Rgs14 (regulator of G-protein signaling 14)
- Cdk5rap1 (CDK5RAP1 mitochondrial tRNA methylthiotransferase)
- Rapgef3 (Rap guanine nucleotide exchange factor 3)
- Cacul1 (CDK2-associated, cullin domain 1)
- Svbp (small vasohibin binding protein)
- Psmd10 (proteasome 26S subunit, non-ATPase 10)
- Plscr1 (phospholipid scramblase 1)
- Eppin (epididymal peptidase inhibitor)
